Life stage: 334 min post first-cleavage Ce
Species: Caenorhabditis elegans
Database: WormBase development annotations
Description: The time period encompassing the 334th minute post first cleavage at 20 Centigrade with respect to Sulston's lineage tree.
Identifier: WBls:0000445
Parent terms: is a occurrent; is a C. elegans life stage occurring during enclosing embryo; part of enclosing embryo Ce

Genes expressed at this stage: WBPaper00040986 (57):
alr-1 ama-1 attf-4 C25D7.10 C50F7.5 cdc-5L ceh-16 ceh-21 ceh-41 ceh-43 ceh-6 cep-1 cnd-1 dhhc-10 die-1 dsl-1 egl-27 egl-5 elt-1 elt-6 eor-1 F21D5.9 fkh-4 gadr-1 ges-1
glp-1 lin-26 lin-32 lin-39 lsy-27 mab-5 madf-10 mnm-2 moe-3 myrf-2 nfyb-1 nhr-171 nhr-23 nhr-25 nhr-49 nhr-68 nhr-69 pal-1 pgp-3 pha-4 R144.3 rad-54.L2 rbm-26 saeg-2 sdz-28
sup-37 swsn-7 tbx-8 tps-2 ttx-3 unc-130 zip-8
